Organism: Homo sapiens
Source: Probes & Drugs

Targets (10):
- BLM (BLM RecQ like helicase): biochemical pActivity 4.55
- FBXO3 (F-box protein 3): biochemical pActivity 5.85
- KDM4E (lysine demethylase 4E): biochemical pActivity 4.6
- MAPT (microtubule associated protein tau): biochemical pActivity 4.75
- POLB (DNA polymerase beta): biochemical pActivity 4.3
- RECQL (RecQ like helicase): biochemical pActivity 4.4
- RORC (RAR related orphan receptor C): biochemical pActivity 7.08
- TDP1 (tyrosyl-DNA phosphodiesterase 1): biochemical pActivity 4.4
- TGR: biochemical pActivity 4.3
- TOP1 (DNA topoisomerase I): inhibitor; biochemical pActivity 5.56; cellular pActivity 6.96; drug target

Compound: Aminocamptothecin
